Organism: Caenorhabditis elegans
Source: WormEnrichr library GO Biological Process GeneRIF Predicted zscore
Set type: genes predicted for the term from their co-expression with genes already linked to it

Genes (200):
abi-1, acly-2, acs-13, acs-4, aka-1, ani-2, apx-1, B0432.8, bath-40, C01F1.6, C06A1.4, C14B1.7, C27C12.3, C27D9.1, C50E3.5, car-1, cbd-1, cdc-25.1, cdc-48.1, ced-3, cey-2, cey-3, cgh-1, chl-1, chs-1,
cpar-1, cpb-3, cpg-1, cpg-2, cye-1, cyld-1, cyp-31A2, D1044.6, dab-1, dagl-2, daz-1, deps-1, dgtr-1, dna-2, ect-2, egg-1, egg-2, egg-3, egg-4, egg-5, egg-6, eif-2A, elli-1, ent-5, F19B10.5,
F31F6.1, F31F6.2, F31F6.3, F33E11.2, F43D2.2, F45F2.10, F54E12.2, F55A11.7, F56C9.6, gex-5, gfat-1, gfat-2, gla-3, gld-1, gld-3, gld-4, gldi-5, glh-2, gln-5, glp-1, gtbp-1, gyg-2, H04D03.2, H05L14.2, him-6,
hmg-12, hpo-40, hrde-1, hrpk-1, hxk-1, ife-3, ima-2, inpp-4B, inx-22, K09E3.7, K11H3.4, K11H3.8, K12D12.5, kca-1, kin-4, larp-5, lotr-1, maph-1.2, marc-3, meg-1, memi-1, memi-2, memi-3, mex-1, mex-5,
mex-6, mina-1, mip-1, mip-2, mre-11, mrp-4, mrp-7, msh-6, nefr-1, nemp-1, nos-1, nos-3, npp-14, npp-7, npp-9, ntl-2.2, oma-2, oops-1, orc-1, par-3, parp-1, perm-1, pgap-1, pid-5, plk-2,
plk-3, pod-1, prg-1, ptc-1, ptr-2, puf-10, puf-11, puf-3, puf-5, puf-6, puf-7, puf-8, pup-2, pygl-1, R04D3.3, R06C7.2, R07B7.2, R10H10.7, R119.1, rad-54.L, rcor-1, rev-3, rga-3, rme-2, rmh-1,
rml-1, rnp-8, rpn-1, rpn-2, rskn-1, samp-1, sep-1, snpc-1.2, spn-4, sqv-1, sqv-5, such-1, sumv-1, sun-1, szy-4, T01C3.3, T07C4.3, T12C9.7, T13F2.6, T19B4.5, T21B10.3, T23H2.3, T24D1.3, tbc-2, tcc-1,
uba-1, ubxn-6, ufd-3, usip-1, usp-4, W05F2.6, W06B4.1, wago-1, wago-4, wdr-5.3, wee-1.3, wrn-1, xnd-1, xpf-1, Y41D4B.4, Y43E12A.3, Y56A3A.16, Y57A10A.31, Y59A8B.21, Y65A5A.2, zif-1, zipt-7.1, ZK616.5, zwl-1, zyg-11

Gene list: mRNA polyadenylation (GO:0006378)
